TICAM1-dependent activation of IRF3 IRF7
Rattus norvegicus, Reactome, Enrichment Map gene sets

Identifier: R-RNO-9013973.1
Note: members projected from human orthologs

Genes (2):
- Irf3 (interferon regulatory factor 3)
- Irf7 (interferon regulatory factor 7)
